Protein kinase AMP-activated catalytic subunit alpha family (PRKAA)
Homo sapiens, HGNC gene groups

Adenosine monophosphate (AMP)-activated protein kinase (AMPK) is a heterotrimeric alpha/beta/gamma subunit complex that functions as a central regulator of energy homeostasis. Alternative isoforms of the catalytic alpha subunit are encoded by PRKAA1 and PRKAA2. The alpha subunits contain a canonical Ser/Thr kinase domain, an autoinhibitory domain (AID), an adenine nucleotide sensor segment termed an alpha-linker, and a beta subunit-interacting C-terminal domain (alpha-CTD), the latter of which contains the ST loop, which harbors proposed phosphorylation sites. References: PMID:30423971.

Identifier: HGNC group 2134
Parent terms: subgroup of CAMK-like family; subgroup of Protein kinase AMP-activated subunits

Members (2):
- PRKAA1 (protein kinase AMP-activated catalytic subunit alpha 1)
- PRKAA2 (protein kinase AMP-activated catalytic subunit alpha 2)
